peroxisomal part
Homo sapiens, Harmonizome dataset COMPARTMENTS Curated Protein Localization Evidence Scores

Any constituent part of a peroxisome, a small, membrane-bounded organelle that uses dioxygen (O2) to oxidize organic molecules; contains some enzymes that produce and others that degrade hydrogen peroxide (H2O2). (Gene Ontology, GO_0044439)

Set type: cellular component
Association: protein-cellular component associations by integrating evidence from manual literature curation
Measurement: association by literature curation

Genes (73):
PNPLA8 IMPDH2 HMGCR PEX16 PEX14 PEX13 PEX10 PEX19 PGAM5 TTC1 MAP2K2 DHRS4 PRDX5 ACOT8 PEX1 CNOT1 ECI2 FAR1 PEX12 DAO SLC25A17 POMC PEX6 PEX7 PEX5
PEX2 PEX3 MAVS ABCD4 RAB8B AGPS GNPAT FIS1 PEX11G HSD17B4 ATAD1 PXMP4 PEX11A MPV17L SLC27A2 ABCD2 ABCD3 ABCD1 PEX11B AGXT MLYCD GRHPR HAO1 CRAT FAR2
SCP2 PHYH ACOX2 ACOX3 AMACR HACL1 BAAT CAT CROT PAOX PECR FABP1 MGST1 IDH1 ACAA1 ACOX1 PEX5L LONP2 DECR2 ACSL1 PEX26 PRDX1 IDE
